# fatty-acyl-CoA catabolic process

Organism: Saccharomyces cerevisiae S288C
Source: Gene Ontology annotations
Aspect: biological process
Evidence codes: ISO sequence orthology

The chemical reactions and pathways resulting in the breakdown of a fatty-acyl-CoA, any derivative of coenzyme A in which the sulfhydryl group is in thiolester linkage with a fatty-acyl group.

Genes annotated directly (2):
- SCS3 (fatty acyl-CoA diphosphatase): involved in, ISO PMID:32915949
- YFT2 (Yft2p): involved in, ISO PMID:32915949

Identifier: GO:0036115
Synonyms: fatty-acyl-CoA breakdown; fatty-acyl-CoA catabolism; fatty-acyl-CoA degradation
Parent terms: is a fatty-acyl-CoA metabolic process; is a sulfur compound catabolic process; is a purine-containing compound catabolic process; is a nucleoside phosphate catabolic process; is a fatty acid derivative catabolic process
